Gene set: Apraxia
Species: Homo sapiens
Database: Enrichr library Rare Diseases AutoRIF ARCHS4 Predictions
Set type: genes associated with a disease
Resource: https://amp.pharm.mssm.edu/geneshot/

Genes (200):
ABCA2, ABHD12, ABR, ACAP3, ACIN1, ADAM11, ADGRL1, AFM, AGAP3, AGPAT3, AGT, AGXT, ALDH4A1, AMBP, ANAPC2, ANKRD24, AP1B1, AP3D1, APOA5, APOC1, APOC4-APOC2, APOH, ARF3, ARHGEF10L, ARHGEF11,
ASGR2, ASPNAT, ATN1, ATP2B2, ATRN, ATXN2L, ATXN7L3, BAG6, BRSK1, C3P1, C4A, C8A, C8B, CALM3, CAMKK2, CCAR2, CDC42BPB, CEP170B, CFHR5, CHERP, CLASRP, CLPTM1, CLSTN3, CLUH, CPB2,
CYP2C8, CYP2D6, CYP2E1, CYP4A11, DAGLA, DHX37, DLG4, DNAJB2, DNAJC5, DNM1, DOT1L, DPYS, EIF4G1, EPHX1, EPOP, F11, F12, F7, F9, FAIM2, FBXL19, FGB, FGL1, FTCD, GABBR1,
GAS7, GCN1, GIT1, GJB1, GLUD1, GRIN1, GRINA, GSK3A, HCFC1, HCN2, HGFAC, HIRA, HPN, HPR, HPX, HSD17B6, HTT, IGSF8, INF2, INTS1, ITIH1, ITIH3, ITIH4, ITPK1, KCNC3,
KCNJ9, KHSRP, KIF1A, KLC2, LMTK3, LONP1, LSS, LYNX1, MAP3K10, MAPK8IP3, MAT1A, MBL2, MINK1, MOGS, MST1, MTND4P20, MTSS2, NCDN, NCOR2, NCS1, NEURL4, NGEF, NOP9, OGDHL, OGFR,
ORM1, ORM2, PAH, PC, PCYT2, PDXK, PDZD4, PHRF1, PI4KA, PIP5K1C, PKD1, PKP4, PLEKHB1, PLEKHM2, PLG, POLRMT, POR, PPFIA3, PPP3R1, PPP6R2, PRKAR1B, PROC, PRODH2, PRPF19, PRR12,
PRRC2A, PRRC2B, PTPN23, RANGAP1, RAP1GAP, REXO1, RNF40, RP5-1187M17.10, RPTOR, SBF1, SCAF1, SDS, SERPINF2, SETD1A, SHMT1, SIRPA, SLC1A2, SLC22A1, SLC22A7, SLC23A2, SLC25A18, SLC25A22, SLC25A23, SLC27A4, SLC38A3,
SLC66A2, SLCO2B1, SMG5, SNRNP70, SPTAN1, SPTBN2, SPTBN4, SRCAP, SREBF2, SUPT6H, SYN2, TAOK2, TBC1D9B, TF, TJP2, TMEM63B, TNPO2, TOLLIP, TPPP, TRIM28, U2AF2, UPF1, VTN, ZC3H7B, ZSWIM8
